Organism: Homo sapiens
Source: miEAA, miRTarBase mature

microRNAs (26):
- hsa-miR-103a-3p
- hsa-miR-107
- hsa-miR-122b-5p
- hsa-miR-126-5p
- hsa-miR-1301-3p
- hsa-miR-142-3p
- hsa-miR-192-3p
- hsa-miR-20a-3p
- hsa-miR-30a-5p
- hsa-miR-33a-5p
- hsa-miR-3663-5p
- hsa-miR-4280
- hsa-miR-4423-5p
- hsa-miR-4699-3p
- hsa-miR-4795-3p
- hsa-miR-5003-3p
- hsa-miR-5010-3p
- hsa-miR-503-3p
- hsa-miR-5047
- hsa-miR-545-3p
- hsa-miR-6501-5p
- hsa-miR-6516-5p
- hsa-miR-6800-3p
- hsa-miR-6845-3p
- hsa-miR-7156-3p
- hsa-miR-744-3p

microRNA set: CSNK1G3
